ascorbate homeostasis
Gallus gallus, Gene Ontology annotations

Any process involved in the maintenance of an internal steady state of ascorbate at the level of a cell.

Identifier: GO:0140576
Parent terms: is a carbohydrate homeostasis
Aspect: biological process
Evidence codes: IBA biological aspect of ancestor; IEA electronic annotation

Genes annotated directly (3):
- CYB561 (cytochrome b561): involved in, IBA; IEA
- CYB561A3 (cytochrome b561 family member A3): involved in, IBA
- CYBRD1 (cytochrome b reductase 1): involved in, IBA; IEA
